Organism: Homo sapiens
Source: Gene Ontology annotations
Aspect: biological process
Evidence codes: IDA direct assay; IEA electronic annotation; IMP mutant phenotype; ISS sequence or structural similarity

Genes annotated directly (3):
- CD36 (CD36 molecule (CD36 blood group)): involved in, IDA (has input oleate) PMID:24503477; ISS (part of positive regulation of skeletal muscle tissue regeneration); IEA
- SLC27A1 (solute carrier family 27 member 1): involved in, IDA (has input docosahexaenoic acid; occurs in brain microvascular endothelial cell) PMID:28035674; IMP (has input oleic acid; occurs in brain microvascular endothelial cell) PMID:28035674
- SLC2A1 (solute carrier family 2 member 1): involved in, IMP (has input docosahexaenoic acid; occurs in erythrocyte) PMID:10227690

GO term: long-chain fatty acid import across plasma membrane
The directed movement of a long-chain fatty acid from outside of a cell, across the plasma membrane and into the cytosol. A long-chain fatty acid has an aliphatic tail containing 13 to 22 carbons.
Identifier: GO:0015911
Synonyms: plasma membrane long-chain fatty acid transport
Parent terms: is a long-chain fatty acid import into cell; is a import across plasma membrane; is a fatty acid transmembrane transport
